GO term: regulation of vacuole organization
Species: Saccharomyces cerevisiae S288C
Database: Gene Ontology annotations
Description: Any process that modulates the frequency, rate or extent of a process involved in the formation, arrangement of constituent parts, or disassembly of a vacuole.
Identifier: GO:0044088
Synonyms: regulation of vacuole organisation
Parent terms: is a regulation of organelle organization
Regulates: regulates vacuole organization
Child terms with annotated genes: regulation of vacuole fusion, non-autophagic (15); positive regulation of vacuole organization (11); regulation of autophagosome assembly (14)
Aspect: biological process
Evidence codes: IGI genetic interaction

Genes annotated directly (3):
- LEM3 (Lem3p): involved in, IGI with RIM15 PMID:25359886; IGI with OPT2 PMID:25359886
- OPT2 (Opt2p): involved in, IGI with LEM3 PMID:25359886
- RIM21 (Rim21p): involved in, IGI with LEM3 PMID:25359886

Further genes annotated to more specific terms (30):
ATG11, ATG17, ATG18, BEM1, CDC14, CDC42, CDC55, ENO1, ENO2, ENV7, GYP7, HRR25, IML1, NPR2, NPR3, PEP3, PEP5, PIK1, PPH21, PPH22, RDI1, RHO1, RTS1, UPF3, VPS16,
VPS3, VPS33, VPS8, YPT7, YVH1
